Gene set: Hypomagnesemia 2 renal
Species: Homo sapiens
Database: Enrichr library Rare Diseases GeneRIF ARCHS4 Predictions
Set type: genes associated with a disease
Resource: https://www.ncbi.nlm.nih.gov/gene/about-generif

Genes (200):
ABCA2, ABCC8, ACSL6, AHCYL1, AK5, ALDH6A1, ANXA4, AQP2, ARFGEF3, ARHGEF12, ASPNAT, ATP1B1, ATP2B2, ATP6V0A4, ATP9A, BCL2L2, BSN, C1orf210, CADPS, CALM1, CAMK2A, CAMK2B, CAMK2N1, CASR, CBX6,
CDH16, CDH22, CDK18, CGN, CHDH, CHGA, CKMT1B, CLCNKA, CLDN7, CLTRN, CMTM4, CNP, CNTN1, COBL, CPE, CPLX1, CPLX2, CYS1, DIRAS2, DNAJC6, DNM1, DPP6, EFHD1, EGF, ELAPOR1,
EPB41L1, ERO1B, FA2H, FAIM2, FBXL16, FBXO2, FGF1, G6PC2, GABRD, GAD2, GDA, GNAO1, GNAS, GPR37L1, GPRC5B, GPX3, GRIN1, GRIN2A, GRM4, HCN2, HIPK2, HSPA2, IDS, IGIP, INPP5J,
INS, KCNA2, KCNC1, KCNJ1, KCNJ16, KCNJ9, KCNK16, KCNK3, KCNMA1, KCNS1, KCNT1, KIF13B, KIF5A, KL, LGI3, LONRF2, LYNX1, MAP1A, MAPK8IP2, MARVELD2, MIOX, MLXIPL, MST1L, MTATP6P1, MTURN,
MYRF, NAT8, NCDN, NDRG2, NEUROD1, OGDHL, PACSIN1, PAQR6, PARM1, PATJ, PAX1, PAX8, PDZK1, PEX5L, PGBD5, PHYHIP, PKHD1, PLEKHB1, PLEKHH1, PPP2R2C, PRKCE, PTH, PTPN3, PTPRN, PTPRN2,
QDPR, RAP1GAP, RAPGEF4, RAPGEF5, RASD1, RASGRF1, RBFOX3, RGL3, RP5-1187M17.10, RPH3A, RUNDC3A, SAMD12, SCAMP5, SCD5, SCG3, SCG5, SCGN, SCN2B, SEPTIN4, SHTN1, SLC12A1, SLC12A5, SLC16A12, SLC17A7, SLC1A2,
SLC22A12, SLC22A17, SLC25A23, SLC2A13, SLC34A1, SLC3A1, SLC4A4, SLC60A1, SLC6A17, SLC7A2, SLC8A2, SNAP25, SNAP91, SOWAHA, SPINT2, SPRYD3, SPTBN4, SRCIN1, ST8SIA3, STX1A, STX1B, STXBP1, SV2B, SYN1, SYN2,
SYP, SYT12, SYT7, TEF, TMED6, TMEM144, TMEM37, TPD52, TPPP, TSPYL1, TTC22, TTC39A, TUBB4A, UMOD, UNC13A, UNC80, USH1C, VSNL1, WFS1, WSCD2, WWC1, ZBED10P, ZHX3, ZNF365, ZNF483
